Organism: Bos taurus
Source: Gene Ontology annotations
Aspect: biological process
Evidence codes: IEA electronic annotation; ISS sequence or structural similarity

Genes annotated directly (3):
- KDF1 (keratinocyte differentiation factor 1): involved in, IEA
- SFN (stratifin): involved in, ISS; IEA
- TP63 (tumor protein p63): involved in, IEA

GO term: regulation of epidermal cell division
Any process that modulates the frequency, rate or extent of the physical partitioning and separation of an epidermal cell into daughter cells. An epidermal cell is any of the cells that make up the epidermis.
Identifier: GO:0010482
Parent terms: is a regulation of cell division
Regulates: regulates epidermal cell division
